Organism: Bos taurus
Source: Gene Ontology annotations
Aspect: molecular function
Evidence codes: IBA biological aspect of ancestor; IEA electronic annotation

Genes annotated directly (3):
- P3H3 (prolyl 3-hydroxylase 3): enables, IEA; IBA
- P3H2 (prolyl 3-hydroxylase 2): enables, IEA
- P3H1 (prolyl 3-hydroxylase 1): enables, IEA

GO term: procollagen-proline 3-dioxygenase activity
Catalysis of the reaction: procollagen L-proline + 2-oxoglutarate + O2 = procollagen trans-3-hydroxy-L-proline + succinate + CO2.
Identifier: GO:0019797
Parent terms: is a procollagen-proline dioxygenase activity; is a peptidyl-proline 3-dioxygenase activity
